Compound: dimethyltubocurarinium
Species: Homo sapiens
Database: DrugCentral

Targets (5):
- CHRNA1 (cholinergic receptor nicotinic alpha 1 subunit): antagonist; mechanism of action; pIC50 7.745; ion channel
- CHRNA2 (cholinergic receptor nicotinic alpha 2 subunit): ion channel
- CHRNB1 (cholinergic receptor nicotinic beta 1 subunit): antagonist; mechanism of action; pIC50 7.745; ion channel
- CHRNB2 (cholinergic receptor nicotinic beta 2 subunit): ion channel
- CHRND (cholinergic receptor nicotinic delta subunit): antagonist; mechanism of action; pIC50 7.745; ion channel
